Organism: Homo sapiens
Source: miEAA, GO Annotations indirect mature

microRNAs (1398):
hsa-let-7a-2-3p, hsa-let-7a-3p, hsa-let-7a-5p, hsa-let-7b-5p, hsa-let-7c-3p, hsa-let-7c-5p, hsa-let-7d-5p, hsa-let-7e-5p, hsa-let-7f-2-3p, hsa-let-7f-5p, hsa-let-7g-3p, hsa-let-7g-5p, hsa-let-7i-5p, hsa-miR-1-3p, hsa-miR-100-3p, hsa-miR-100-5p, hsa-miR-101-3p, hsa-miR-101-5p, hsa-miR-103a-2-5p, hsa-miR-103a-3p, hsa-miR-103b, hsa-miR-105-5p, hsa-miR-106a-3p, hsa-miR-106a-5p, hsa-miR-106b-5p,
hsa-miR-107, hsa-miR-10a-3p, hsa-miR-10a-5p, hsa-miR-10b-3p, hsa-miR-10b-5p, hsa-miR-1178-5p, hsa-miR-1182, hsa-miR-1184, hsa-miR-1185-1-3p, hsa-miR-1185-2-3p, hsa-miR-1185-5p, hsa-miR-1200, hsa-miR-1205, hsa-miR-1206, hsa-miR-1207-5p, hsa-miR-1208, hsa-miR-122-3p, hsa-miR-122-5p, hsa-miR-1224-3p, hsa-miR-1224-5p, hsa-miR-1225-3p, hsa-miR-1225-5p, hsa-miR-1226-3p, hsa-miR-1227-3p, hsa-miR-1228-3p,
hsa-miR-1229-3p, hsa-miR-1229-5p, hsa-miR-122b-3p, hsa-miR-1233-5p, hsa-miR-1234-3p, hsa-miR-1236-3p, hsa-miR-1237-3p, hsa-miR-1238-5p, hsa-miR-124-3p, hsa-miR-124-5p, hsa-miR-1243, hsa-miR-1244, hsa-miR-1245a, hsa-miR-1245b-5p, hsa-miR-1247-3p, hsa-miR-1248, hsa-miR-1249-5p, hsa-miR-1250-3p, hsa-miR-1251-3p, hsa-miR-1252-3p, hsa-miR-1252-5p, hsa-miR-1253, hsa-miR-1256, hsa-miR-1257, hsa-miR-125a-3p,
hsa-miR-125a-5p, hsa-miR-125b-2-3p, hsa-miR-125b-5p, hsa-miR-126-3p, hsa-miR-126-5p, hsa-miR-1260a, hsa-miR-1260b, hsa-miR-1261, hsa-miR-1262, hsa-miR-1264, hsa-miR-127-3p, hsa-miR-1271-5p, hsa-miR-1273c, hsa-miR-1273h-3p, hsa-miR-1273h-5p, hsa-miR-1277-5p, hsa-miR-128-3p, hsa-miR-1281, hsa-miR-1282, hsa-miR-1284, hsa-miR-1285-3p, hsa-miR-1286, hsa-miR-1288-5p, hsa-miR-1289, hsa-miR-129-1-3p,
hsa-miR-129-2-3p, hsa-miR-129-5p, hsa-miR-1295b-5p, hsa-miR-1296-3p, hsa-miR-1297, hsa-miR-1298-3p, hsa-miR-1299, hsa-miR-1303, hsa-miR-1304-3p, hsa-miR-1304-5p, hsa-miR-1305, hsa-miR-1306-5p, hsa-miR-1307-3p, hsa-miR-130a-3p, hsa-miR-130a-5p, hsa-miR-130b-3p, hsa-miR-130b-5p, hsa-miR-132-3p, hsa-miR-1321, hsa-miR-1324, hsa-miR-1343-3p, hsa-miR-135a-3p, hsa-miR-135a-5p, hsa-miR-135b-5p, hsa-miR-136-3p,
hsa-miR-137-3p, hsa-miR-138-2-3p, hsa-miR-138-5p, hsa-miR-139-5p, hsa-miR-140-3p, hsa-miR-141-3p, hsa-miR-142-3p, hsa-miR-142-5p, hsa-miR-143-3p, hsa-miR-143-5p, hsa-miR-145-5p, hsa-miR-1468-3p, hsa-miR-1468-5p, hsa-miR-146a-3p, hsa-miR-146a-5p, hsa-miR-146b-3p, hsa-miR-146b-5p, hsa-miR-1470, hsa-miR-148a-3p, hsa-miR-148b-3p, hsa-miR-149-3p, hsa-miR-149-5p, hsa-miR-150-5p, hsa-miR-151a-3p, hsa-miR-151a-5p,
hsa-miR-151b, hsa-miR-152-3p, hsa-miR-154-5p, hsa-miR-155-3p, hsa-miR-155-5p, hsa-miR-1587, hsa-miR-15a-5p, hsa-miR-15b-3p, hsa-miR-15b-5p, hsa-miR-16-2-3p, hsa-miR-16-5p, hsa-miR-17-3p, hsa-miR-17-5p, hsa-miR-181a-5p, hsa-miR-181b-2-3p, hsa-miR-181b-5p, hsa-miR-181c-5p, hsa-miR-181d-5p, hsa-miR-182-5p, hsa-miR-1825, hsa-miR-1827, hsa-miR-183-5p, hsa-miR-185-5p, hsa-miR-186-3p, hsa-miR-186-5p,
hsa-miR-187-5p, hsa-miR-188-3p, hsa-miR-188-5p, hsa-miR-18a-5p, hsa-miR-18b-3p, hsa-miR-18b-5p, hsa-miR-1908-5p, hsa-miR-1909-3p, hsa-miR-1909-5p, hsa-miR-190a-3p, hsa-miR-190a-5p, hsa-miR-190b-5p, hsa-miR-191-3p, hsa-miR-1910-3p, hsa-miR-1911-3p, hsa-miR-1912-3p, hsa-miR-1915-3p, hsa-miR-192-3p, hsa-miR-192-5p, hsa-miR-193a-5p, hsa-miR-193b-3p, hsa-miR-193b-5p, hsa-miR-195-3p, hsa-miR-195-5p, hsa-miR-196a-3p,
hsa-miR-196b-5p, hsa-miR-197-3p, hsa-miR-197-5p, hsa-miR-1972, hsa-miR-1976, hsa-miR-198, hsa-miR-199a-5p, hsa-miR-199b-5p, hsa-miR-19a-3p, hsa-miR-19b-3p, hsa-miR-200a-3p, hsa-miR-200b-3p, hsa-miR-200c-3p, hsa-miR-202-5p, hsa-miR-203a-3p, hsa-miR-203a-5p, hsa-miR-204-3p, hsa-miR-204-5p, hsa-miR-205-5p, hsa-miR-2054, hsa-miR-206, hsa-miR-208a-3p, hsa-miR-208b-3p, hsa-miR-20a-5p, hsa-miR-20b-3p,
hsa-miR-20b-5p, hsa-miR-21-3p, hsa-miR-21-5p, hsa-miR-210-3p, hsa-miR-211-3p, hsa-miR-211-5p, hsa-miR-2110, hsa-miR-2114-3p, hsa-miR-2115-3p, hsa-miR-2116-3p, hsa-miR-2117, hsa-miR-212-3p, hsa-miR-212-5p, hsa-miR-214-5p, hsa-miR-215-3p, hsa-miR-215-5p, hsa-miR-216a-3p, hsa-miR-216a-5p, hsa-miR-216b-3p, hsa-miR-216b-5p, hsa-miR-218-1-3p, hsa-miR-218-5p, hsa-miR-219a-2-3p, hsa-miR-219b-3p, hsa-miR-22-3p,
hsa-miR-221-3p, hsa-miR-222-3p, hsa-miR-223-3p, hsa-miR-223-5p, hsa-miR-224-3p, hsa-miR-224-5p, hsa-miR-2276-3p, hsa-miR-2276-5p, hsa-miR-2392, hsa-miR-23a-3p, hsa-miR-23a-5p, hsa-miR-23b-3p, hsa-miR-23b-5p, hsa-miR-23c, hsa-miR-24-3p, hsa-miR-2467-3p, hsa-miR-2467-5p, hsa-miR-25-3p, hsa-miR-25-5p, hsa-miR-2681-5p, hsa-miR-2682-3p, hsa-miR-2682-5p, hsa-miR-26a-5p, hsa-miR-26b-5p, hsa-miR-27a-3p,
hsa-miR-27a-5p, hsa-miR-27b-3p, hsa-miR-296-3p, hsa-miR-297, hsa-miR-298, hsa-miR-29a-3p, hsa-miR-29b-2-5p, hsa-miR-29b-3p, hsa-miR-29c-3p, hsa-miR-300, hsa-miR-301a-3p, hsa-miR-301a-5p, hsa-miR-301b-3p, hsa-miR-301b-5p, hsa-miR-302a-3p, hsa-miR-302b-3p, hsa-miR-302b-5p, hsa-miR-302c-3p, hsa-miR-302c-5p, hsa-miR-302d-3p, hsa-miR-302e, hsa-miR-302f, hsa-miR-3064-3p, hsa-miR-3064-5p, hsa-miR-3065-3p,
hsa-miR-3065-5p, hsa-miR-3074-5p, hsa-miR-30a-3p, hsa-miR-30a-5p, hsa-miR-30b-3p, hsa-miR-30b-5p, hsa-miR-30c-1-3p, hsa-miR-30c-2-3p, hsa-miR-30c-5p, hsa-miR-30d-3p, hsa-miR-30d-5p, hsa-miR-30e-3p, hsa-miR-30e-5p, hsa-miR-31-5p, hsa-miR-3115, hsa-miR-3117-5p, hsa-miR-3120-3p, hsa-miR-3121-3p, hsa-miR-3121-5p, hsa-miR-3122, hsa-miR-3125, hsa-miR-3126-3p, hsa-miR-3127-3p, hsa-miR-3130-3p, hsa-miR-3130-5p,
hsa-miR-3132, hsa-miR-3133, hsa-miR-3134, hsa-miR-3135b, hsa-miR-3137, hsa-miR-3140-3p, hsa-miR-3140-5p, hsa-miR-3142, hsa-miR-3145-5p, hsa-miR-3147, hsa-miR-3148, hsa-miR-3150b-3p, hsa-miR-3151-3p, hsa-miR-3152-5p, hsa-miR-3153, hsa-miR-3154, hsa-miR-3155a, hsa-miR-3155b, hsa-miR-3156-3p, hsa-miR-3156-5p, hsa-miR-3157-3p, hsa-miR-3158-5p, hsa-miR-3160-3p, hsa-miR-3160-5p, hsa-miR-3161,
hsa-miR-3162-3p, hsa-miR-3162-5p, hsa-miR-3163, hsa-miR-3165, hsa-miR-3173-3p, hsa-miR-3173-5p, hsa-miR-3174, hsa-miR-3175, hsa-miR-3176, hsa-miR-3177-5p, hsa-miR-3178, hsa-miR-3180-5p, hsa-miR-3182, hsa-miR-3183, hsa-miR-3185, hsa-miR-3187-3p, hsa-miR-3187-5p, hsa-miR-3190-5p, hsa-miR-3191-5p, hsa-miR-3192-3p, hsa-miR-3192-5p, hsa-miR-3194-3p, hsa-miR-3198, hsa-miR-3199, hsa-miR-32-3p,
hsa-miR-32-5p, hsa-miR-3202, hsa-miR-320a-3p, hsa-miR-320b, hsa-miR-320c, hsa-miR-323a-5p, hsa-miR-323b-3p, hsa-miR-324-5p, hsa-miR-329-3p, hsa-miR-329-5p, hsa-miR-331-3p, hsa-miR-331-5p, hsa-miR-335-3p, hsa-miR-335-5p, hsa-miR-337-3p, hsa-miR-338-3p, hsa-miR-338-5p, hsa-miR-339-3p, hsa-miR-33a-3p, hsa-miR-33a-5p, hsa-miR-33b-5p, hsa-miR-340-5p, hsa-miR-342-3p, hsa-miR-342-5p, hsa-miR-345-3p,
hsa-miR-345-5p, hsa-miR-346, hsa-miR-34a-5p, hsa-miR-34b-3p, hsa-miR-34b-5p, hsa-miR-34c-3p, hsa-miR-34c-5p, hsa-miR-3529-3p, hsa-miR-3529-5p, hsa-miR-3605-5p, hsa-miR-3606-3p, hsa-miR-3609, hsa-miR-361-5p, hsa-miR-3611, hsa-miR-3612, hsa-miR-3613-3p, hsa-miR-3614-5p, hsa-miR-3617-5p, hsa-miR-362-3p, hsa-miR-362-5p, hsa-miR-3620-3p, hsa-miR-3620-5p, hsa-miR-3622a-3p, hsa-miR-3622b-3p, hsa-miR-3622b-5p,
hsa-miR-363-3p, hsa-miR-363-5p, hsa-miR-3646, hsa-miR-3650, hsa-miR-3652, hsa-miR-3654, hsa-miR-3658, hsa-miR-3659, hsa-miR-365a-3p, hsa-miR-365a-5p, hsa-miR-365b-3p, hsa-miR-365b-5p, hsa-miR-3662, hsa-miR-3663-3p, hsa-miR-3663-5p, hsa-miR-3664-5p, hsa-miR-3666, hsa-miR-3667-3p, hsa-miR-3667-5p, hsa-miR-367-3p, hsa-miR-367-5p, hsa-miR-3671, hsa-miR-3672, hsa-miR-3674, hsa-miR-3675-3p,
hsa-miR-3678-3p, hsa-miR-3679-5p, hsa-miR-3680-3p, hsa-miR-3681-3p, hsa-miR-3681-5p, hsa-miR-3683, hsa-miR-3685, hsa-miR-3686, hsa-miR-3688-3p, hsa-miR-3688-5p, hsa-miR-3689a-3p, hsa-miR-3689a-5p, hsa-miR-3689b-3p, hsa-miR-3689b-5p, hsa-miR-3689c, hsa-miR-3689d, hsa-miR-3689e, hsa-miR-3689f, hsa-miR-369-3p, hsa-miR-3690, hsa-miR-370-3p, hsa-miR-3714, hsa-miR-371a-5p, hsa-miR-371b-3p, hsa-miR-371b-5p,
hsa-miR-372-3p, hsa-miR-372-5p, hsa-miR-373-3p, hsa-miR-373-5p, hsa-miR-374a-5p, hsa-miR-374b-3p, hsa-miR-374b-5p, hsa-miR-374c-5p, hsa-miR-375-3p, hsa-miR-376a-2-5p, hsa-miR-376a-3p, hsa-miR-376a-5p, hsa-miR-376b-3p, hsa-miR-377-3p, hsa-miR-377-5p, hsa-miR-378a-3p, hsa-miR-378a-5p, hsa-miR-378g, hsa-miR-378j, hsa-miR-379-5p, hsa-miR-380-3p, hsa-miR-381-3p, hsa-miR-382-3p, hsa-miR-383-3p, hsa-miR-384,
hsa-miR-3913-3p, hsa-miR-3913-5p, hsa-miR-3915, hsa-miR-3916, hsa-miR-3919, hsa-miR-3921, hsa-miR-3922-3p, hsa-miR-3922-5p, hsa-miR-3924, hsa-miR-3925-5p, hsa-miR-3926, hsa-miR-3927-3p, hsa-miR-3927-5p, hsa-miR-3929, hsa-miR-3934-5p, hsa-miR-3938, hsa-miR-3941, hsa-miR-3973, hsa-miR-3974, hsa-miR-409-3p, hsa-miR-410-3p, hsa-miR-411-5p, hsa-miR-421, hsa-miR-423-3p, hsa-miR-423-5p,
hsa-miR-424-5p, hsa-miR-425-5p, hsa-miR-4251, hsa-miR-4252, hsa-miR-4254, hsa-miR-4255, hsa-miR-4256, hsa-miR-4257, hsa-miR-4261, hsa-miR-4262, hsa-miR-4263, hsa-miR-4264, hsa-miR-4265, hsa-miR-4269, hsa-miR-4270, hsa-miR-4271, hsa-miR-4272, hsa-miR-4273, hsa-miR-4274, hsa-miR-4276, hsa-miR-4277, hsa-miR-4278, hsa-miR-4279, hsa-miR-4282, hsa-miR-4284,
hsa-miR-4286, hsa-miR-4287, hsa-miR-4289, hsa-miR-429, hsa-miR-4292, hsa-miR-4294, hsa-miR-4295, hsa-miR-4296, hsa-miR-4300, hsa-miR-4301, hsa-miR-4302, hsa-miR-4303, hsa-miR-4304, hsa-miR-4306, hsa-miR-4308, hsa-miR-4309, hsa-miR-431-5p, hsa-miR-4310, hsa-miR-4311, hsa-miR-4314, hsa-miR-432-5p, hsa-miR-4320, hsa-miR-4322, hsa-miR-4325, hsa-miR-4326,
hsa-miR-4327, hsa-miR-4329, hsa-miR-433-5p, hsa-miR-4330, hsa-miR-4418, hsa-miR-4422, hsa-miR-4423-5p, hsa-miR-4425, hsa-miR-4426, hsa-miR-4427, hsa-miR-4428, hsa-miR-4430, hsa-miR-4433a-3p, hsa-miR-4433a-5p, hsa-miR-4434, hsa-miR-4435, hsa-miR-4436a, hsa-miR-4436b-3p, hsa-miR-4438, hsa-miR-4440, hsa-miR-4441, hsa-miR-4445-3p, hsa-miR-4446-5p, hsa-miR-4450, hsa-miR-4451,
hsa-miR-4453, hsa-miR-4455, hsa-miR-4457, hsa-miR-4458, hsa-miR-4463, hsa-miR-4465, hsa-miR-4466, hsa-miR-4469, hsa-miR-4470, hsa-miR-4473, hsa-miR-4476, hsa-miR-4477a, hsa-miR-4478, hsa-miR-448, hsa-miR-4481, hsa-miR-4482-3p, hsa-miR-4482-5p, hsa-miR-4484, hsa-miR-4485-5p, hsa-miR-4486, hsa-miR-4487, hsa-miR-4492, hsa-miR-4496, hsa-miR-4498, hsa-miR-4499,
hsa-miR-449b-3p, hsa-miR-449c-5p, hsa-miR-4500, hsa-miR-4502, hsa-miR-4505, hsa-miR-4508, hsa-miR-450a-1-3p, hsa-miR-450a-5p, hsa-miR-450b-5p, hsa-miR-4510, hsa-miR-4511, hsa-miR-4512, hsa-miR-4514, hsa-miR-4516, hsa-miR-4517, hsa-miR-4519, hsa-miR-451a, hsa-miR-451b, hsa-miR-452-3p, hsa-miR-452-5p, hsa-miR-4520-2-3p, hsa-miR-4520-3p, hsa-miR-4521, hsa-miR-4524a-3p, hsa-miR-4524a-5p,
hsa-miR-4524b-3p, hsa-miR-4524b-5p, hsa-miR-4528, hsa-miR-4529-3p, hsa-miR-4529-5p, hsa-miR-4530, hsa-miR-4531, hsa-miR-4533, hsa-miR-4534, hsa-miR-4537, hsa-miR-4538, hsa-miR-454-3p, hsa-miR-454-5p, hsa-miR-4540, hsa-miR-455-3p, hsa-miR-455-5p, hsa-miR-4632-5p, hsa-miR-4633-3p, hsa-miR-4635, hsa-miR-4638-5p, hsa-miR-4639-3p, hsa-miR-4640-3p, hsa-miR-4640-5p, hsa-miR-4642, hsa-miR-4643,
hsa-miR-4644, hsa-miR-4645-3p, hsa-miR-4646-5p, hsa-miR-4647, hsa-miR-4648, hsa-miR-4649-3p, hsa-miR-4649-5p, hsa-miR-4650-3p, hsa-miR-4650-5p, hsa-miR-4651, hsa-miR-4653-3p, hsa-miR-4653-5p, hsa-miR-4654, hsa-miR-4656, hsa-miR-4658, hsa-miR-4659a-3p, hsa-miR-4659b-3p, hsa-miR-466, hsa-miR-4661-5p, hsa-miR-4662a-3p, hsa-miR-4662a-5p, hsa-miR-4662b, hsa-miR-4663, hsa-miR-4664-5p, hsa-miR-4666a-5p,
hsa-miR-4667-3p, hsa-miR-4668-5p, hsa-miR-4670-3p, hsa-miR-4671-3p, hsa-miR-4675, hsa-miR-4676-5p, hsa-miR-4678, hsa-miR-4679, hsa-miR-4680-3p, hsa-miR-4683, hsa-miR-4684-5p, hsa-miR-4685-3p, hsa-miR-4685-5p, hsa-miR-4687-3p, hsa-miR-4689, hsa-miR-4690-3p, hsa-miR-4691-5p, hsa-miR-4692, hsa-miR-4694-3p, hsa-miR-4694-5p, hsa-miR-4695-3p, hsa-miR-4695-5p, hsa-miR-4696, hsa-miR-4698, hsa-miR-4699-3p,
hsa-miR-4699-5p, hsa-miR-4700-3p, hsa-miR-4701-3p, hsa-miR-4701-5p, hsa-miR-4705, hsa-miR-4708-5p, hsa-miR-4709-5p, hsa-miR-4711-3p, hsa-miR-4712-3p, hsa-miR-4713-5p, hsa-miR-4714-3p, hsa-miR-4716-3p, hsa-miR-4716-5p, hsa-miR-4717-3p, hsa-miR-4717-5p, hsa-miR-4722-3p, hsa-miR-4722-5p, hsa-miR-4723-3p, hsa-miR-4724-3p, hsa-miR-4724-5p, hsa-miR-4725-3p, hsa-miR-4726-3p, hsa-miR-4726-5p, hsa-miR-4728-3p, hsa-miR-4728-5p,
hsa-miR-4729, hsa-miR-4731-3p, hsa-miR-4731-5p, hsa-miR-4732-5p, hsa-miR-4733-3p, hsa-miR-4735-3p, hsa-miR-4735-5p, hsa-miR-4736, hsa-miR-4738-3p, hsa-miR-4739, hsa-miR-4740-3p, hsa-miR-4741, hsa-miR-4742-3p, hsa-miR-4742-5p, hsa-miR-4743-5p, hsa-miR-4745-5p, hsa-miR-4746-3p, hsa-miR-4751, hsa-miR-4753-3p, hsa-miR-4753-5p, hsa-miR-4755-3p, hsa-miR-4755-5p, hsa-miR-4756-3p, hsa-miR-4756-5p, hsa-miR-4757-5p,
hsa-miR-4758-5p, hsa-miR-4760-3p, hsa-miR-4762-3p, hsa-miR-4762-5p, hsa-miR-4763-3p, hsa-miR-4766-5p, hsa-miR-4767, hsa-miR-4768-3p, hsa-miR-4768-5p, hsa-miR-4769-5p, hsa-miR-4770, hsa-miR-4772-3p, hsa-miR-4773, hsa-miR-4774-3p, hsa-miR-4775, hsa-miR-4776-3p, hsa-miR-4777-3p, hsa-miR-4778-3p, hsa-miR-4778-5p, hsa-miR-4781-3p, hsa-miR-4784, hsa-miR-4786-5p, hsa-miR-4789-3p, hsa-miR-4789-5p, hsa-miR-4790-5p,
hsa-miR-4793-3p, hsa-miR-4793-5p, hsa-miR-4794, hsa-miR-4795-3p, hsa-miR-4796-3p, hsa-miR-4796-5p, hsa-miR-4797-3p, hsa-miR-4797-5p, hsa-miR-4801, hsa-miR-4802-3p, hsa-miR-483-5p, hsa-miR-484, hsa-miR-485-3p, hsa-miR-485-5p, hsa-miR-486-3p, hsa-miR-488-3p, hsa-miR-488-5p, hsa-miR-489-3p, hsa-miR-490-3p, hsa-miR-490-5p, hsa-miR-491-5p, hsa-miR-493-3p, hsa-miR-493-5p, hsa-miR-495-5p, hsa-miR-497-3p,
hsa-miR-497-5p, hsa-miR-498-5p, hsa-miR-4999-3p, hsa-miR-499a-3p, hsa-miR-499a-5p, hsa-miR-499b-3p, hsa-miR-5000-3p, hsa-miR-5000-5p, hsa-miR-5001-5p, hsa-miR-5003-5p, hsa-miR-5004-5p, hsa-miR-5006-3p, hsa-miR-5007-5p, hsa-miR-5008-5p, hsa-miR-500a-3p, hsa-miR-500a-5p, hsa-miR-500b-3p, hsa-miR-501-5p, hsa-miR-5011-5p, hsa-miR-502-5p, hsa-miR-503-3p, hsa-miR-503-5p, hsa-miR-504-3p, hsa-miR-505-3p, hsa-miR-505-5p,
hsa-miR-507, hsa-miR-508-3p, hsa-miR-508-5p, hsa-miR-5088-3p, hsa-miR-5089-3p, hsa-miR-5089-5p, hsa-miR-509-3-5p, hsa-miR-509-5p, hsa-miR-5093, hsa-miR-510-3p, hsa-miR-511-3p, hsa-miR-511-5p, hsa-miR-512-3p, hsa-miR-513a-3p, hsa-miR-513b-5p, hsa-miR-513c-3p, hsa-miR-515-5p, hsa-miR-5186, hsa-miR-5187-3p, hsa-miR-5189-3p, hsa-miR-5189-5p, hsa-miR-518a-5p, hsa-miR-5190, hsa-miR-5191, hsa-miR-5193,
hsa-miR-5196-3p, hsa-miR-5197-3p, hsa-miR-519a-3p, hsa-miR-519b-3p, hsa-miR-519c-3p, hsa-miR-519d-3p, hsa-miR-519d-5p, hsa-miR-519e-5p, hsa-miR-520a-3p, hsa-miR-520a-5p, hsa-miR-520b-3p, hsa-miR-520c-3p, hsa-miR-520d-3p, hsa-miR-520d-5p, hsa-miR-520e-3p, hsa-miR-520f-3p, hsa-miR-520g-3p, hsa-miR-520h, hsa-miR-521, hsa-miR-522-3p, hsa-miR-524-5p, hsa-miR-525-5p, hsa-miR-526b-3p, hsa-miR-526b-5p, hsa-miR-527,
hsa-miR-532-3p, hsa-miR-532-5p, hsa-miR-539-5p, hsa-miR-541-5p, hsa-miR-542-3p, hsa-miR-543, hsa-miR-544b, hsa-miR-545-3p, hsa-miR-545-5p, hsa-miR-548a-3p, hsa-miR-548aa, hsa-miR-548ac, hsa-miR-548ae-3p, hsa-miR-548ag, hsa-miR-548ah-3p, hsa-miR-548ah-5p, hsa-miR-548ai, hsa-miR-548aj-3p, hsa-miR-548aj-5p, hsa-miR-548al, hsa-miR-548am-3p, hsa-miR-548an, hsa-miR-548ao-3p, hsa-miR-548ap-3p, hsa-miR-548aq-3p,
hsa-miR-548ar-3p, hsa-miR-548as-3p, hsa-miR-548at-3p, hsa-miR-548at-5p, hsa-miR-548au-3p, hsa-miR-548aw, hsa-miR-548ay-3p, hsa-miR-548az-3p, hsa-miR-548az-5p, hsa-miR-548ba, hsa-miR-548bb-3p, hsa-miR-548c-3p, hsa-miR-548d-3p, hsa-miR-548e-3p, hsa-miR-548e-5p, hsa-miR-548f-3p, hsa-miR-548f-5p, hsa-miR-548g-3p, hsa-miR-548g-5p, hsa-miR-548h-3p, hsa-miR-548j-3p, hsa-miR-548l, hsa-miR-548m, hsa-miR-548n, hsa-miR-548p,
hsa-miR-548s, hsa-miR-548t-3p, hsa-miR-548t-5p, hsa-miR-548u, hsa-miR-548v, hsa-miR-548x-3p, hsa-miR-548x-5p, hsa-miR-548z, hsa-miR-549a-3p, hsa-miR-550b-2-5p, hsa-miR-552-3p, hsa-miR-556-3p, hsa-miR-556-5p, hsa-miR-557, hsa-miR-5571-3p, hsa-miR-5571-5p, hsa-miR-558, hsa-miR-5580-3p, hsa-miR-5580-5p, hsa-miR-5582-3p, hsa-miR-5582-5p, hsa-miR-5583-3p, hsa-miR-5584-5p, hsa-miR-5585-5p, hsa-miR-5586-3p,
hsa-miR-5587-5p, hsa-miR-5588-3p, hsa-miR-5589-5p, hsa-miR-5590-3p, hsa-miR-5591-5p, hsa-miR-561-5p, hsa-miR-562, hsa-miR-564, hsa-miR-567, hsa-miR-568, hsa-miR-5680, hsa-miR-5681a, hsa-miR-5681b, hsa-miR-5682, hsa-miR-5685, hsa-miR-5690, hsa-miR-5691, hsa-miR-5692a, hsa-miR-5692b, hsa-miR-5692c, hsa-miR-5693, hsa-miR-5695, hsa-miR-5697, hsa-miR-5698, hsa-miR-570-5p,
hsa-miR-5701, hsa-miR-5702, hsa-miR-5703, hsa-miR-574-5p, hsa-miR-575, hsa-miR-5787, hsa-miR-579-3p, hsa-miR-582-5p, hsa-miR-583, hsa-miR-584-3p, hsa-miR-584-5p, hsa-miR-585-5p, hsa-miR-586, hsa-miR-588, hsa-miR-590-3p, hsa-miR-591, hsa-miR-593-3p, hsa-miR-593-5p, hsa-miR-596, hsa-miR-599, hsa-miR-600, hsa-miR-603, hsa-miR-604, hsa-miR-605-3p, hsa-miR-605-5p,
hsa-miR-606, hsa-miR-607, hsa-miR-6072, hsa-miR-6073, hsa-miR-6077, hsa-miR-6079, hsa-miR-608, hsa-miR-6080, hsa-miR-6081, hsa-miR-6086, hsa-miR-6088, hsa-miR-6089, hsa-miR-612, hsa-miR-6124, hsa-miR-6127, hsa-miR-6128, hsa-miR-6129, hsa-miR-613, hsa-miR-6130, hsa-miR-6131, hsa-miR-6133, hsa-miR-615-3p, hsa-miR-615-5p, hsa-miR-616-5p, hsa-miR-6165,
hsa-miR-617, hsa-miR-619-3p, hsa-miR-619-5p, hsa-miR-622, hsa-miR-624-3p, hsa-miR-625-5p, hsa-miR-627-3p, hsa-miR-627-5p, hsa-miR-628-3p, hsa-miR-628-5p, hsa-miR-629-3p, hsa-miR-630, hsa-miR-631, hsa-miR-633, hsa-miR-636, hsa-miR-640, hsa-miR-641, hsa-miR-642a-3p, hsa-miR-642a-5p, hsa-miR-642b-3p, hsa-miR-642b-5p, hsa-miR-646, hsa-miR-647, hsa-miR-648, hsa-miR-6499-3p,
hsa-miR-650, hsa-miR-6500-3p, hsa-miR-6500-5p, hsa-miR-6501-3p, hsa-miR-6501-5p, hsa-miR-6502-3p, hsa-miR-6504-3p, hsa-miR-6504-5p, hsa-miR-6505-3p, hsa-miR-6506-5p, hsa-miR-6508-3p, hsa-miR-6508-5p, hsa-miR-6509-5p, hsa-miR-651-3p, hsa-miR-651-5p, hsa-miR-6511a-5p, hsa-miR-6511b-5p, hsa-miR-6512-3p, hsa-miR-6513-3p, hsa-miR-6513-5p, hsa-miR-6514-3p, hsa-miR-6514-5p, hsa-miR-6516-5p, hsa-miR-652-3p, hsa-miR-652-5p,
hsa-miR-653-3p, hsa-miR-653-5p, hsa-miR-655-3p, hsa-miR-655-5p, hsa-miR-656-3p, hsa-miR-656-5p, hsa-miR-657, hsa-miR-658, hsa-miR-659-3p, hsa-miR-659-5p, hsa-miR-660-3p, hsa-miR-661, hsa-miR-663a, hsa-miR-664a-5p, hsa-miR-664b-3p, hsa-miR-665, hsa-miR-668-3p, hsa-miR-6715b-3p, hsa-miR-6715b-5p, hsa-miR-6716-5p, hsa-miR-6720-5p, hsa-miR-6722-3p, hsa-miR-6726-5p, hsa-miR-6727-3p, hsa-miR-6729-5p,
hsa-miR-6730-5p, hsa-miR-6731-5p, hsa-miR-6732-5p, hsa-miR-6733-5p, hsa-miR-6734-3p, hsa-miR-6735-3p, hsa-miR-6735-5p, hsa-miR-6736-3p, hsa-miR-6736-5p, hsa-miR-6737-5p, hsa-miR-6739-5p, hsa-miR-6740-3p, hsa-miR-6740-5p, hsa-miR-6741-3p, hsa-miR-6742-3p, hsa-miR-6744-3p, hsa-miR-6745, hsa-miR-6746-5p, hsa-miR-6747-3p, hsa-miR-6747-5p, hsa-miR-6749-3p, hsa-miR-675-5p, hsa-miR-6750-5p, hsa-miR-6753-5p, hsa-miR-6754-5p,
hsa-miR-6756-3p, hsa-miR-6758-5p, hsa-miR-6759-5p, hsa-miR-676-5p, hsa-miR-6760-3p, hsa-miR-6760-5p, hsa-miR-6761-5p, hsa-miR-6762-3p, hsa-miR-6764-5p, hsa-miR-6765-3p, hsa-miR-6765-5p, hsa-miR-6768-3p, hsa-miR-6769b-3p, hsa-miR-6770-5p, hsa-miR-6771-3p, hsa-miR-6771-5p, hsa-miR-6773-3p, hsa-miR-6776-3p, hsa-miR-6776-5p, hsa-miR-6777-3p, hsa-miR-6777-5p, hsa-miR-6778-3p, hsa-miR-6778-5p, hsa-miR-6779-5p, hsa-miR-6780a-5p,
hsa-miR-6780b-5p, hsa-miR-6781-3p, hsa-miR-6783-3p, hsa-miR-6783-5p, hsa-miR-6785-5p, hsa-miR-6787-3p, hsa-miR-6787-5p, hsa-miR-6788-5p, hsa-miR-6790-3p, hsa-miR-6790-5p, hsa-miR-6791-3p, hsa-miR-6791-5p, hsa-miR-6792-3p, hsa-miR-6792-5p, hsa-miR-6793-3p, hsa-miR-6794-3p, hsa-miR-6794-5p, hsa-miR-6795-3p, hsa-miR-6796-3p, hsa-miR-6796-5p, hsa-miR-6797-5p, hsa-miR-6799-3p, hsa-miR-6799-5p, hsa-miR-6801-5p, hsa-miR-6802-3p,
hsa-miR-6805-3p, hsa-miR-6805-5p, hsa-miR-6806-5p, hsa-miR-6807-5p, hsa-miR-6808-5p, hsa-miR-6809-3p, hsa-miR-6811-3p, hsa-miR-6811-5p, hsa-miR-6812-3p, hsa-miR-6812-5p, hsa-miR-6814-5p, hsa-miR-6815-3p, hsa-miR-6817-3p, hsa-miR-6819-3p, hsa-miR-6819-5p, hsa-miR-6821-3p, hsa-miR-6822-5p, hsa-miR-6823-3p, hsa-miR-6825-5p, hsa-miR-6826-3p, hsa-miR-6829-3p, hsa-miR-6829-5p, hsa-miR-6830-3p, hsa-miR-6831-5p, hsa-miR-6832-3p,
hsa-miR-6832-5p, hsa-miR-6833-3p, hsa-miR-6835-3p, hsa-miR-6837-5p, hsa-miR-6838-3p, hsa-miR-6838-5p, hsa-miR-6839-5p, hsa-miR-6840-3p, hsa-miR-6840-5p, hsa-miR-6842-3p, hsa-miR-6843-3p, hsa-miR-6844, hsa-miR-6845-3p, hsa-miR-6847-3p, hsa-miR-6847-5p, hsa-miR-6848-3p, hsa-miR-6849-3p, hsa-miR-6849-5p, hsa-miR-6851-3p, hsa-miR-6852-5p, hsa-miR-6856-3p, hsa-miR-6856-5p, hsa-miR-6857-5p, hsa-miR-6858-3p, hsa-miR-6858-5p,
hsa-miR-6859-3p, hsa-miR-6859-5p, hsa-miR-6860, hsa-miR-6861-5p, hsa-miR-6864-3p, hsa-miR-6865-3p, hsa-miR-6866-3p, hsa-miR-6866-5p, hsa-miR-6867-3p, hsa-miR-6867-5p, hsa-miR-6870-3p, hsa-miR-6871-3p, hsa-miR-6871-5p, hsa-miR-6873-3p, hsa-miR-6873-5p, hsa-miR-6874-5p, hsa-miR-6875-3p, hsa-miR-6876-5p, hsa-miR-6877-3p, hsa-miR-6878-3p, hsa-miR-6878-5p, hsa-miR-6879-3p, hsa-miR-6879-5p, hsa-miR-6881-3p, hsa-miR-6881-5p,
hsa-miR-6882-3p, hsa-miR-6882-5p, hsa-miR-6883-3p, hsa-miR-6883-5p, hsa-miR-6884-5p, hsa-miR-6885-3p, hsa-miR-6886-3p, hsa-miR-6886-5p, hsa-miR-6887-3p, hsa-miR-6888-5p, hsa-miR-6890-3p, hsa-miR-6890-5p, hsa-miR-6891-3p, hsa-miR-6891-5p, hsa-miR-6892-3p, hsa-miR-6892-5p, hsa-miR-6893-3p, hsa-miR-6893-5p, hsa-miR-6894-5p, hsa-miR-6895-3p, hsa-miR-7-5p, hsa-miR-708-5p, hsa-miR-7106-5p, hsa-miR-7107-5p, hsa-miR-7109-3p,
hsa-miR-711, hsa-miR-7110-3p, hsa-miR-7111-3p, hsa-miR-7112-5p, hsa-miR-7113-3p, hsa-miR-7113-5p, hsa-miR-7150, hsa-miR-7151-3p, hsa-miR-7152-5p, hsa-miR-7153-3p, hsa-miR-7153-5p, hsa-miR-7154-3p, hsa-miR-7156-3p, hsa-miR-7156-5p, hsa-miR-7157-5p, hsa-miR-7158-5p, hsa-miR-7159-3p, hsa-miR-7159-5p, hsa-miR-7160-5p, hsa-miR-7161-5p, hsa-miR-7162-3p, hsa-miR-744-3p, hsa-miR-744-5p, hsa-miR-7515, hsa-miR-758-3p,
hsa-miR-759, hsa-miR-762, hsa-miR-764, hsa-miR-765, hsa-miR-766-3p, hsa-miR-767-5p, hsa-miR-769-3p, hsa-miR-769-5p, hsa-miR-7703, hsa-miR-7704, hsa-miR-7843-5p, hsa-miR-7844-5p, hsa-miR-7850-5p, hsa-miR-7851-3p, hsa-miR-7853-5p, hsa-miR-7975, hsa-miR-7976, hsa-miR-7977, hsa-miR-8052, hsa-miR-8055, hsa-miR-8056, hsa-miR-8060, hsa-miR-8063, hsa-miR-8066, hsa-miR-8067,
hsa-miR-8070, hsa-miR-8076, hsa-miR-8077, hsa-miR-8079, hsa-miR-8081, hsa-miR-8082, hsa-miR-8084, hsa-miR-8085, hsa-miR-8087, hsa-miR-8485, hsa-miR-873-5p, hsa-miR-874-3p, hsa-miR-875-3p, hsa-miR-875-5p, hsa-miR-876-3p, hsa-miR-877-3p, hsa-miR-877-5p, hsa-miR-885-5p, hsa-miR-887-3p, hsa-miR-887-5p, hsa-miR-889-3p, hsa-miR-889-5p, hsa-miR-891a-3p, hsa-miR-891b, hsa-miR-892b,
hsa-miR-9-3p, hsa-miR-9-5p, hsa-miR-920, hsa-miR-921, hsa-miR-922, hsa-miR-924, hsa-miR-92a-3p, hsa-miR-92b-3p, hsa-miR-93-3p, hsa-miR-93-5p, hsa-miR-937-5p, hsa-miR-938, hsa-miR-939-3p, hsa-miR-940, hsa-miR-942-3p, hsa-miR-942-5p, hsa-miR-95-5p, hsa-miR-9500, hsa-miR-96-5p, hsa-miR-98-5p, hsa-miR-99a-3p, hsa-miR-99a-5p, hsa-miR-99b-3p

microRNA set: innate immune response (GO:0045087)
